C9orf64
Homo sapiens, miEAA, NPInter mature

microRNAs (22):
hsa-miR-124-3p hsa-miR-1323 hsa-miR-148a-3p hsa-miR-19a-3p hsa-miR-19b-1-5p hsa-miR-19b-2-5p hsa-miR-2052 hsa-miR-2110 hsa-miR-219a-1-3p hsa-miR-224-3p hsa-miR-3122 hsa-miR-3148 hsa-miR-3153 hsa-miR-3163 hsa-miR-4253 hsa-miR-4304 hsa-miR-433-3p hsa-miR-506-3p hsa-miR-548o-3p hsa-miR-561-3p hsa-miR-577 hsa-miR-625-3p
